Phenotype: sensitive to antimycin A
Species: Schizosaccharomyces pombe
Database: PomBase single-locus phenotype annotations
Description: A phenotype observed in the vegetative growth phase of the life cycle in which cells show increased sensitivity to antimycin A. Cells stop growing (and may die) at a concentration of antimycin A that allows wild type cells to grow.
Identifier: FYPO:0000440
Synonyms: hypersensitive to antimycin A; sensitive to antimycin A during vegetative growth
Parent terms: is a increased sensitivity to chemical during vegetative growth

Genes whose perturbation gives this phenotype (26):
- clg1 (cyclin Clg1): clg1delta (deletion, cell viability assay) PMID:34984977
- SPOM_SPAC652.01 (BC10 family protein): SPAC652.01delta (deletion, cell viability assay) PMID:34984977
- trx2 (thioredoxin Trx2): trx2delta (deletion, cell growth assay) PMID:27005325
- pdb1 (pyruvate dehydrogenase e1 component beta subunit Pdb1): pdb1delta (deletion, cell growth assay) PMID:34984977
- mrc1 (claspin): mrc1delta (deletion, cell viability assay) PMID:34984977
- reb1 (RNA polymerase I transcription termination factor/ RNA polymerase II transcription factor Reb1): reb1delta (deletion, cell viability assay) PMID:34984977
- pht1 (histone H2A.Z-like protein Pht1): pht1delta (deletion, cell viability assay) PMID:34984977
- SPOM_SPCC320.03 (transcription factor): rgt1delta (deletion, cell viability assay) PMID:34984977
- erd2 (HDEL receptor): erd2delta (deletion, cell growth assay) PMID:38360270
- rst2 (DNA-binding transcription factor, glucose starvation sensing, Rst2): rst2delta (deletion, microscopy) PMID:33400299
- anc1 (ATP:ADP antiporter Anc1): anc1delta (deletion, cell growth assay) PMID:10082789
- prl6 (ncRNA): prl6+ (wild_type, Overexpression, cell growth assay) PMID:34984977
- oxa102 (translocase Oxa101): oxa102delta (deletion, cell growth assay) PMID:10712694; oxa102delta (deletion, cell growth assay) PMID:16911509
- ppr7 (PPR repeat-containing protein Ppr7): ppr7delta (deletion, cell growth assay) PMID:21727087
- sod2 (manganese superoxide dismutase): sod2delta (deletion, cell growth assay) PMID:27005325
- SPOM_SPNCRNA.1234 (ncRNA): SPNCRNA.1234delta (deletion, cell growth assay) PMID:34984977
- SPOM_SPCC5E4.10C (uncharacterized protein): saf6delta (deletion, cell growth assay) PMID:34984977
- ppr6 (PPR-repeat protein ppr6): ppr6delta (deletion, cell growth assay) PMID:21727087; ppr6delta (deletion, cell growth assay) PMID:28334955
- pek1 (MAP kinase kinase Pek1): pek1delta (deletion, cell viability assay) PMID:34984977
- cob1 (cytochrome b, Cob1 (predicted)): cob1-C110G (nucleotide_mutation, Not assayed or wild type, cell growth assay) PMID:3169239
- mpa1 (protein Mpa1): mpa1delta (deletion, cell growth assay) PMID:28334955
- ppr10 (protein Ppr10): ppr10delta (deletion, cell growth assay) PMID:28334955
- SPOM_SPCC4G3.12C (ubiquitin-protein ligase E3): SPCC4G3.12cdelta (deletion, cell viability assay) PMID:34984977
- inv1 (external invertase, beta-fructofuranosidase Inv1): inv1delta (deletion, cell growth assay) PMID:11136464
- SPOM_SPNCRNA.989 (ncRNA): SPNCRNA.989delta (deletion, cell viability assay) PMID:34984977
- shd1 (Sla1 family protein Shd1): shd1delta (deletion, cell viability assay) PMID:34984977
